N-Myc
Homo sapiens, Harmonizome dataset MotifMap Predicted Transcription Factor Targets

v-myc avian myelocytomatosis viral oncogene neuroblastoma derived homolog. This gene is a member of the MYC family and encodes a protein with a basic helix-loop-helix (bHLH) domain. This protein is located in the nucleus and must dimerize with another bHLH protein in order to bind DNA. Amplification of this gene is associated with a variety of tumors, most notably neuroblastomas. Multiple alternatively spliced transcript variants encoding different isoforms have been found for this gene. [provided by RefSeq, Jun 2014] (NCBI Entrez Gene Database, 4613)

Set type: transcription factor
Association: target gene-transcription factor associations predicted using known transcription factor binding site motifs
Measurement: association by computational motif search

Genes (9):
- ASPHD1 (aspartate beta-hydroxylase domain containing 1)
- CLK2 (CDC like kinase 2)
- ERBB3 (erb-b2 receptor tyrosine kinase 3)
- G6PC3 (glucose-6-phosphatase catalytic subunit 3)
- GADD45G (growth arrest and DNA damage inducible gamma)
- NOP56 (NOP56 ribonucleoprotein)
- PCBP1 (poly(rC) binding protein 1)
- POLR3D (RNA polymerase III subunit D)
- POLR3E (RNA polymerase III subunit E)
